Organism: Homo sapiens
Source: Enrichr library Rummagene transcription factors
Set type: gene sets mined from supplementary tables of open-access papers
Resource: https://rummagene.com/

Genes (22):
- ARNT2 (aryl hydrocarbon receptor nuclear translocator 2)
- BRCA1 (BRCA1 DNA repair associated)
- CDKN2A (cyclin dependent kinase inhibitor 2A)
- E2F1 (E2F transcription factor 1)
- E2F7 (E2F transcription factor 7)
- E2F8 (E2F transcription factor 8)
- ERG (ETS transcription factor ERG)
- HDAC4 (histone deacetylase 4)
- HOXA5 (homeobox A5)
- IRF9 (interferon regulatory factor 9)
- KAT2B (lysine acetyltransferase 2B)
- LPIN1 (lipin 1)
- MXD4 (MAX dimerization protein 4)
- NR1H4 (nuclear receptor subfamily 1 group H member 4)
- PPARA (peroxisome proliferator activated receptor alpha)
- PPARG (peroxisome proliferator activated receptor gamma)
- PPARGC1A (PPARG coactivator 1 alpha)
- RB1 (RB transcriptional corepressor 1)
- RORA (RAR related orphan receptor A)
- SERTAD2 (SERTA domain containing 2)
- SIRT1 (sirtuin 1)
- SREBF2 (sterol regulatory element binding transcription factor 2)

Gene list: PMC6151027-12864 2018 5080 MOESM4 ESM.xlsx-Transcription Factors 23 AR-DEG-Upstream Regulator AR
Study: PMC6151027
